nasal cavity lamina propria
Mus musculus, Alliance of Genome Resources curated wild-type expression

Identifier: EMAPA:36027
Parent terms: is a lamina propria; part of nasal cavity mucosa
Aspect: anatomical structure

Genes expressed here (12):
- Alx1 (ALX homeobox 1): (TS28, RNA in situ) PMID:27243442
- Alx3 (aristaless-like homeobox 3): (TS28, RNA in situ) PMID:27243442
- Hspg2 (perlecan (heparan sulfate proteoglycan 2)): (TS21, immunohistochemistry) PMID:18570250
- Lgals1 (lectin, galactose binding, soluble 1): (TS24, immunohistochemistry) PMID:9727835
- Ngfr (nerve growth factor receptor (TNFR superfamily, member 16)): (TS24, immunohistochemistry) PMID:23862023
- Nhlh1 (nescient helix loop helix 1): (TS23, RNA in situ) PMID:14578122
- Omp (olfactory marker protein): (TS28, immunohistochemistry) PMID:20021484
- Pax3 (paired box 3): (TS28, RNA in situ) PMID:27243442
- S100b (S100 protein, beta polypeptide, neural): (TS24, immunohistochemistry) PMID:23862023
- Six1 (sine oculis-related homeobox 1): (TS28, immunohistochemistry) PMID:21302255; (TS22, RNA in situ) PMID:17880938; 1 more
- Sox10 (SRY (sex determining region Y)-box 10): (TS24, knock-in reporter) PMID:23862023
- Tubb3 (tubulin, beta 3 class III): (TS24, immunohistochemistry) PMID:23862023
